RPS6KA4
Homo sapiens, Harmonizome dataset Pathway Commons Protein-Protein Interactions

ribosomal protein S6 kinase, 90kDa, polypeptide 4. This gene encodes a member of the RSK (ribosomal S6 kinase) family of serine/threonine kinases. This kinase contains 2 non-identical kinase catalytic domains and phosphorylates various substrates, including CREB1 and c-fos. Alternate transcriptional splice variants of this gene have been observed but have not been thoroughly characterized. [provided by RefSeq, Jul 2008] (NCBI Entrez Gene Database, 8986)

Link: http://www.ncbi.nlm.nih.gov/gene/8986
Set type: interacting protein
Association: protein-protein associations from low-throughput or high-throughput protein-protein interaction data
Measurement: association by data aggregation

Genes (1441):
AAK1 ABCD3 ABCF1 ABCF3 ABI1 ABL1 ABL2 ABR ACACA ACAP2 ACIN1 ACOT8 ACOX1 ACSF2 ACTB ACTL6A ACTN4 ACTR1A ACTR2 ADNP ADRM1 AFG2A AFG2B AGK AGRN
AHNAK AIMP1 AIMP2 AKAP8 ALB ALDH3A2 ALYREF ANAPC1 ANAPC2 ANAPC7 ANKFY1 ANLN ANP32A ANXA1 ANXA11 ANXA2 ANXA6 ANXA7 ANXA9 AP1B1 AP1S1 AP2A1 AP2A2 AP2B1 AP2M1
AP3B1 AP3D1 AP3M1 AP3S1 APBB1IP API5 APOB APPL2 AQR ARAF ARAP1 ARAP3 ARCN1 ARF4 ARF5 ARF6 ARFGEF1 ARFGEF2 ARFIP1 ARFRP1 ARG1 ARGLU1 ARHGAP1 ARHGAP17 ARHGAP18
ARHGAP8 ARHGEF1 ARHGEF10L ARHGEF2 ARHGEF26 ARID1A ARL15 ARL2 ARL5A ARL6IP1 ARL8B ASAH1 ATF1 ATG3 ATM ATP2A2 ATP5F1A ATP5F1B ATP6V0C ATP6V1A ATP6V1B2 ATP6V1C2 ATP6V1D ATP6V1E1 ATP6V1H
ATR ATRX AURKA AURKB AZI2 BABAM1 BAIAP2 BAZ1A BCAP31 BCAS2 BCL7C BCLAF1 BID BIN1 BLK BLM BLOC1S1 BLOC1S2 BLOC1S4 BMP2K BNIP1 BRD2 BRD4 BRD7 BRD8
BRIX1 BTAF1 BUB1 BUB1B BUB3 BZW1 BZW2 CAB39 CAD CALCOCO2 CALM1 CALR CAMK1D CAMK2A CAMK2B CAMK2D CAMK2G CAMKK2 CAND1 CAPG CAPRIN1 CAPZA1 CARD10 CASK CAT
CAVIN1 CCDC8 CCNB1 CCNT1 CCT2 CCT3 CCT4 CCT5 CCT6A CCT7 CCT8 CDC16 CDC20 CDC23 CDC27 CDC37 CDC42 CDC42BPB CDC42BPG CDC42SE2 CDC5L CDC73 CDIPT CDK1 CDK11A
CDK11B CDK12 CDK2 CDK3 CDK4 CDK5 CDK7 CDK9 CDKN2AIP CHD1L CHD3 CHD4 CHD7 CHD8 CHEK1 CHERP CHLSN CHMP2A CHMP6 CHP1 CHUK CIB1 CISD2 CKAP4 CKAP5
CLASP1 CLASP2 CLCN7 CLINT1 CLK3 CLN5 CLP1 CLPB CLTA CLTC CNBP CNOT1 CNOT10 CNOT12 CNOT3 COG3 COG4 COG5 COL8A1 COPA COPB1 COPB2 COPE COPG1 COPG2
COPS3 COPS5 COPS6 COPZ1 CPLX1 CPNE3 CPSF1 CPSF2 CPSF3 CPSF4 CPSF7 CREB1 CSE1L CSK CSNK1A1 CSNK1A1L CSNK1D CSNK1E CSNK1G1 CSNK1G2 CSNK1G3 CSNK2A1 CSNK2A2 CSTF3 CTNNA1
CTNND1 CTSA CTTN CUL1 CUX1 CWC15 DARS1 DCD DCTN1 DCTN2 DDB1 DDOST DDR1 DDX1 DDX17 DDX19A DDX19B DDX20 DDX21 DDX23 DDX39A DDX39B DDX3X DDX41 DDX42
DDX46 DDX47 DDX5 DDX6 DEPDC7 DGKQ DHX15 DHX8 DHX9 DIAPH1 DIAPH3 DIDO1 DLAT DLST DMAP1 DNAJA1 DNAJC10 DNAJC13 DNM1L DNM2 DOCK1 DOCK2 DOCK5 DOCK8 DOP1B
DPF2 DRG1 DSC1 DSG1 DSP DST DTNBP1 DTYMK DUSP3 DYNC1H1 DYNC1I2 DYNC1LI1 DYNC1LI2 DYNLL1 DYNLRB1 EBNA1BP2 ECPAS ECSIT ECT2 EDC4 EEA1 EEF1A1 EEF1D EEF1G EEF2
EEFSEC EFTUD2 EGFR EHD1 EHD4 EHMT1 EIF2AK2 EIF2B4 EIF2D EIF2S1 EIF2S2 EIF2S3 EIF3A EIF3B EIF3C EIF3D EIF3E EIF3F EIF3G EIF3H EIF3I EIF3L EIF4A1 EIF4A2 EIF4A3
EIF4EBP1 EIF4G1 EIF4G2 EIF5B ELAVL1 ELF2 ELMO3 ELP1 ENAH ENO1 EPB41L2 EPB41L3 EPB41L5 EPHA2 EPHA5 EPHA7 EPHB1 EPHB2 EPHB3 EPHB4 EPPK1 EPRS1 EPS8L2 ERAL1 ERBB2
ERBB3 ERBIN ERCC1 ERCC6L ERGIC1 ERGIC2 ERLIN2 ETF1 ETV6 EWSR1 EXOC1 EXOC2 EXOC3 EXOC4 EXOC5 EXOC6 EXOC7 EXOC8 EXOSC10 EXOSC6 EXPH5 EZR FAF1 FAM120A FANCD2
FANCI FASN FBXO22 FEN1 FER FERMT1 FES FGD3 FGD4 FGR FHOD1 FIG4 FIP1L1 FLG2 FLII FLNA FLNB FNBP1L FOS FUBP1 FUS FYN FYTTD1 G3BP2 GADD45GIP1
GAK GALC GANAB GAPDH GAPVD1 GATAD2A GATAD2B GBA1 GBF1 GCN1 GDI2 GEMIN4 GEMIN5 GEMIN6 GM2A GMPS GNA11 GNA14 GNAQ GNAS GNB3 GNL3 GOLGA2 GOLGA7 GOLGB1
GOLIM4 GOLPH3 GOLPH3L GOLT1B GOPC GOSR1 GOSR2 GPRC5A GPS2 GRTP1 GRWD1 GSDME GSK3A GSK3B GSN GSPT1 GTF2I GTF3C1 GTF3C2 GTF3C3 GTF3C4 GTF3C5 GTPBP1 GTPBP4 GULP1
GYS1 H1-1 H4C6 HACD3 HAUS1 HAUS3 HAUS7 HAX1 HBS1L HCK HDAC1 HDAC2 HDAC6 HDLBP HEBP1 HECW2 HELLS HGS HIC2 HIP1 HIP1R HIRA HLA-B HLTF HMGB1
HMGN1 HNRNPA0 HNRNPA1 HNRNPA2B1 HNRNPA3 HNRNPAB HNRNPC HNRNPD HNRNPDL HNRNPF HNRNPH1 HNRNPK HNRNPL HNRNPM HNRNPR HNRNPU HNRNPUL1 HNRNPUL2 HOOK1 HOOK2 HRNR HSD17B4 HSP90AA1 HSP90AB1 HSP90B1
HSPA12A HSPA1B HSPA4 HSPA5 HSPA6 HSPA8 HSPA9 HSPB1 HSPD1 HSPH1 HTATSF1 HTT HUWE1 IARS1 IDS IGF1R IGF2BP1 IGF2BP3 IK IKBKE IKBKG ILF2 ILF3 ILK INSR
INTS1 INTS12 INTS13 INTS3 INTS6 INTS8 IPO5 IPO7 IPO9 IQGAP1 IRF9 IST1 ITGB4 ITPK1 JAK1 JUP KANSL1 KARS1 KDM1A KHDRBS1 KIF11 KIF21A KIF27 KIF2C KIF4A
KIF5B KIFBP KLB KLC1 KLC2 KLC4 KMT2D KNL1 KNTC1 KPNA1 KPNA2 KPNB1 KRT1 KRT10 KRT13 KRT14 KRT15 KRT16 KRT17 KRT18 KRT19 KRT2 KRT4 KRT5 KRT6A
KRT6B KRT7 KRT73 KRT77 KRT78 KRT8 KRT80 KRT9 KTI12 KTN1 L1CAM LAMB2 LAMP1 LAMP2 LAMTOR3 LANCL1 LARP1 LARP4B LARS1 LAS1L LDLRAP1 LEMD3 LENG9 LGALS3BP LIMA1
LIMS1 LIN7C LMNA LMO7 LRBA LRRC1 LRRC40 LRRC47 LRWD1 LSG1 LUC7L2 LYN LYZ MACF1 MAD1L1 MAD2L1 MAGED2 MAGEE2 MAP1B MAP1S MAP2K1 MAP2K2 MAP2K3 MAP2K4 MAP2K7
MAP3K11 MAP3K2 MAP4K2 MAP7 MAPK1 MAPK11 MAPK13 MAPK14 MAPK15 MAPK3 MAPK6 MAPK7 MAPK8 MAPK9 MAPKAPK2 MAPKAPK3 MARCKSL1 MARK1 MARK2 MARK3 MARK4 MARS1 MASP1 MATR3 MAZ
MBD3 MCM2 MDN1 MED12 MED12L MED16 MED4 MELK MET METTL13 MKNK1 MKNK2 MLEC MLH1 MLKL MOB1B MON2 MORF4L1 MORF4L2 MOSPD2 MPP2 MRE11 MSH2 MSH6 MTA2
MTA3 MTOR MTREX MVB12A MVP MYBBP1A MYH9 MYL6 MYO15B MYO6 MYOF NAAA NACC1 NAGLU NAP1L1 NAPA NAPG NAT10 NBN NCAPD2 NCAPG NCAPH NCOR1 NCOR2 NCSTN
NDC80 NEB NEDD1 NEDD4 NEK11 NEK6 NEK9 NELFB NELFCD NEU1 NF1 NF2 NFIC NFKB2 NIBAN2 NIP7 NIPBL NKIRAS2 NLK NOLC1 NONO NOP2 NPM1 NQO2 NR2C2
NR2F2 NR2F6 NRAS NRG1 NSF NSUN2 NSUN5 NUAK1 NUCLEOLIN NUDC NUDT21 NUF2 NUMA1 NUP107 NUP153 NUP155 NUP37 NUP93 OBSL1 OLA1 ORC2 ORC3 OSBP OSBPL11 OSBPL3
OSBPL8 OXSR1 PABPC1 PABPC4 PABPN1 PACSIN2 PAK1 PAK4 PARP1 PARP4 PARVA PARVB PAXIP1 PBRM1 PCBP1 PCBP2 PCF11 PCNT PCTP PCYOX1 PDCD4 PDCD6IP PDHB PDIA4 PDLIM7
PDPK1 PDS5A PDS5B PDZD8 PELO PELP1 PFKM PFKP PGAM5 PHB1 PHGDH PHKG2 PHLDA2 PHLDA3 PICALM PICK1 PIGK PIK3C2A PIK3R1 PIK3R4 PIM1 PITPNA PITPNM1 PKM PKN1
PKN2 PKP3 PLA2G4A PLEC PLEK2 PLEKHA1 PLEKHF2 PLIN3 PLK1 PLRG1 PMF1 PNN POGZ POLD1 POLE POLR1A POLR1C POLR2A POLR2E POLR3D POLR3E PPFIA1 PPIA PPL PPM1B
PPM1D PPP1CA PPP2R1A PPP2R1B PPP2R2A PPT1 PRCC PRDX1 PRKAA1 PRKAA2 PRKAB1 PRKAB2 PRKACA PRKAG1 PRKAG2 PRKAR2A PRKCA PRKCD PRKCG PRKCSH PRKDC PRMT1 PRP4K PRPF19 PRPF3
PRPF4 PRPF40A PRPF6 PRPF8 PSAP PSEN1 PSMA2 PSMA4 PSMA6 PSMA7 PSMB1 PSMB4 PSMC1 PSMC2 PSMC3 PSMC4 PSMC5 PSMC6 PSMD1 PSMD11 PSMD12 PSMD13 PSMD2 PSMD3 PSMD4
PSTPIP2 PTBP1 PTBP2 PTBP3 PTK2 PTK2B PTP4A1 PTPN1 PTPN6 PTPN9 PUF60 PUM1 PUM2 PURA PWP1 QARS RAB13 RAB18 RAB1A RAB1B RAB20 RAB21 RAB25 RAB2A RAB35
RAB3GAP2 RAB43 RAB5A RAB5B RAB7A RAB8A RAB9A RABL2A RAC1 RACGAP1 RACK1 RAD18 RAD21 RAD50 RAE1 RAF1 RALA RALB RALY RAN RANBP1 RANBP2 RANGAP1 RAP1A RAP1GDS1
RAP2B RARS1 RAVER1 RB1 RBBP4 RBBP5 RBBP7 RBM10 RBM14 RBM15 RBM17 RBM39 RBM4 RBM45 RBM7 RBMX RBX1 RCOR1 RELA REPS1 RFC2 RFC3 RFC4 RFC5 RFX1
RFX5 RHEB RHOA RHOF RHOG RHOT1 RHOT2 RIC8A RIF1 RIN1 RING1 RINT1 RIOK1 RMND1 RNF130 RNF17 RNF2 RNF32-DT ROCK1 ROCK2 RPL10 RPL10A RPL11 RPL12 RPL13
RPL13A RPL14 RPL15 RPL17 RPL18 RPL18A RPL19 RPL22 RPL23 RPL23A RPL24 RPL27 RPL27A RPL3 RPL30 RPL31 RPL35A RPL36 RPL37A RPL4 RPL5 RPL6 RPL7 RPL7A RPL8
RPLP0 RPLP1 RPN1 RPN2 RPS10 RPS11 RPS12 RPS13 RPS14 RPS15A RPS16 RPS18 RPS19 RPS2 RPS20 RPS21 RPS23 RPS24 RPS25 RPS26 RPS27 RPS28 RPS29 RPS3 RPS3A
RPS4X RPS5 RPS6 RPS6KA1 RPS6KA3 RPS6KA5 RPS6KA6 RPS6KB2 RPS7 RPS8 RPS9 RPSA RRAS RRAS2 RRBP1 RRP1B RSU1 RTCB RUFY1 RUVBL1 RUVBL2 RXRB S100A8 S100A9 SACK1H
SACM1L SART1 SCAF8 SCAMP1 SCAMP2 SCAMP3 SCAMP4 SCARB2 SCFD2 SCRIB SCYL1 SCYL2 SDF4 SEC22B SEC23A SEC23B SEC24C SEC31A SEC31B SEC61A1 SEC61B SEC61G SEH1L SEL1L SELENBP1
SENP3 SEPTIN10 SEPTIN11 SEPTIN2 SEPTIN7 SEPTIN8 SEPTIN9 SERBP1 SERPINB12 SETX SF3A1 SF3A2 SF3A3 SF3B1 SF3B2 SF3B3 SF3B4 SFI1 SFPQ SFT2D2 SGK1 SGK3 SGPL1 SH2D3A SH3BP1
SH3GL2 SH3GLB1 SH3GLB2 SH3KBP1 SHC1 SHD SHOC2 SHROOM3 SIGMAR1 SIK2 SIK3 SIN3A SKP1 SLC30A9 SLK SMAD2 SMAD4 SMARCA2 SMARCA4 SMARCA5 SMARCAD1 SMARCB1 SMARCC1 SMARCC2 SMARCD1
SMARCE1 SMC1A SMC2 SMC3 SMC4 SMCHD1 SMN2 SNAP23 SNAP29 SNAPC4 SNAPIN SND1 SNF8 SNRNP200 SNRNP40 SNRNP70 SNRPA SNRPA1 SNRPB2 SNRPD1 SNRPD2 SNRPD3 SNRPE SNTB2 SNUPN
SNW1 SNX1 SNX12 SNX13 SNX14 SNX15 SNX17 SNX2 SNX27 SNX3 SNX4 SNX5 SNX6 SNX7 SNX8 SNX9 SPC25 SPEN SPR SPTAN1 SPTBN1 SQSTM1 SRC SREK1 SRP14
SRP19 SRP54 SRP68 SRP72 SRP9 SRPK1 SRRM1 SRRM2 SRSF1 SRSF11 SRSF2 SRSF3 SRSF4 SRSF5 SRSF6 SRSF7 SSUH2 STAB1 STAG1 STAG2 STAM STARD7 STAT1 STAT3 STAT5A
STAT5B STAT6 STAU1 STEAP3 STK10 STK16 STK24 STK3 STK33 STK38 STK39 STK4 STOML2 STRAP STX12 STX17 STX18 STX3 STX4 STX5 STX7 STXBP2 STXBP3 SUB1 SUGT1
SUMO1 SUMO2 SUPT16H SUPV3L1 SURF4 SYK SYMPK SYNCRIP SYNJ2BP TAF12 TAF15 TAF5L TAF9 TAGLN2 TANC2 TANK TAOK1 TAOK3 TAP1 TAP2 TARDBP TBC1D1 TBC1D10B TBC1D15 TBC1D17
TBC1D4 TBC1D9B TBK1 TBKBP1 TBL1XR1 TCEAL1 TCP1 TEC TELO2 TFG TGFBRAP1 TGM3 THAP1 THOC1 THOC2 THRAP3 TIAL1 TJP2 TLN1 TLN2 TM9SF1 TMED1 TMED10 TMED2 TMED9
TMOD3 TMPO TNFAIP2 TNFAIP8 TNIK TNK1 TNK2 TNPO1 TOX4 TP53BP1 TPR TPX2 TRAP1 TRAPPC3 TRAPPC4 TRAPPC5 TRIM21 TRIM28 TRIP12 TRIP13 TRMT1L TRRAP TRUB1 TSC1 TSG101
TTC19 TTI1 TTK TTN TUBA1B TUBA1C TUBA3E TUBA4A TUBB TUBB1 TUBB3 TUBB4B TUBG1 TUBGCP2 TUBGCP3 TUBGCP4 TUFM TWF1 TXLNA TYK2 U2AF1 U2AF2 U2SURP UBA5 UBA52
UBC UBE2M UBE2N UBE2Q1 UBE2S UBL4A UBN1 UCHL5 ULK3 UMPS UNC45A UNC93B1 UPF1 UPF2 URGCP USE1 USO1 USP10 USP11 USP24 USP39 USP48 USP9X UTRN VAC14
VAMP3 VAPA VAPB VASP VCP VIM VPS11 VPS16 VPS18 VPS25 VPS26A VPS28 VPS29 VPS33A VPS33B VPS35 VPS36 VPS37B VPS39 VPS45 VPS51 VPS52 VRK1 VTA1 WAPL
WASH2P WASHC4 WASHC5 WDFY1 WDFY3 WDR18 WDR33 WDR5 WEE1 WIZ WLS WRNIP1 XPO1 XPO4 XPO5 XPO6 XPO7 XPOT XRCC6 XRN2 YBEY YBX1 YBX3 YEATS4 YES1
YIF1A YKT6 YLPM1 YTHDC2 YWHAE YWHAG YWHAQ YWHAZ YY1 ZBTB7C ZC3HC1 ZFPL1 ZNF326 ZNF638 ZW10 ZWILCH
